DPPA3
Homo sapiens, Harmonizome dataset Pathway Commons Protein-Protein Interactions

developmental pluripotency associated 3. This gene encodes a protein that in mice may function as a maternal factor during the preimplantation stage of development. In mice, this gene may play a role in transcriptional repression, cell division, and maintenance of cell pluripotentiality. In humans, related intronless loci are located on chromosomes 14 and X. [provided by RefSeq, Jul 2008] (NCBI Entrez Gene Database, 359787)

Link: http://www.ncbi.nlm.nih.gov/gene/359787
Set type: interacting protein
Association: protein-protein associations from low-throughput or high-throughput protein-protein interaction data
Measurement: association by data aggregation

Genes (1):
IPO5
